GO0030578 pml body organization
Mus musculus, miEAA, miRWalk GO mature

microRNAs (5):
- mmu-miR-124-3p
- mmu-miR-223-3p
- mmu-miR-24-3p
- mmu-miR-326-3p
- mmu-miR-541-5p
